# transmission of nerve impulse

Organism: Macaca mulatta
Source: Gene Ontology annotations
Aspect: biological process
Evidence codes: IBA biological aspect of ancestor; IEA electronic annotation; ISS sequence or structural similarity

The neurological system process in which a signal is transmitted through the nervous system by a combination of action potential propagation and synaptic transmission.

Genes annotated directly (1):
- SOD1 (superoxide dismutase 1): involved in, ISS

Genes annotated directly: involved in, IEA (4):
- OPRM1 (opioid receptor mu 1)
- RGS21 (regulator of G protein signaling 21)
- PENK (proenkephalin)
- SCN11A (sodium voltage-gated channel alpha subunit 11)

Genes annotated directly: involved in, IBA (6):
- CACNG2 (calcium voltage-gated channel auxiliary subunit gamma 2)
- CACNG3 (calcium voltage-gated channel auxiliary subunit gamma 3)
- CACNG4 (calcium voltage-gated channel auxiliary subunit gamma 4)
- CACNG5 (calcium voltage-gated channel auxiliary subunit gamma 5)
- CACNG7 (calcium voltage-gated channel auxiliary subunit gamma 7)
- CACNG8 (calcium voltage-gated channel auxiliary subunit gamma 8)

Further genes annotated to more specific terms (19):
- ASIC5 (acid sensing ion channel subunit family member 5)
- CACNA1I (calcium voltage-gated channel subunit alpha1 I)
- CHRNA1 (cholinergic receptor nicotinic alpha 1 subunit)
- CNTNAP1 (contactin associated protein 1)
- GPER1 (G protein-coupled estrogen receptor 1)
- KCNA1 (potassium voltage-gated channel subfamily A member 1)
- KCND2 (potassium voltage-gated channel subfamily D member 2)
- KCNMB1 (potassium calcium-activated channel subfamily M regulatory beta subunit 1)
- KCNMB2 (potassium calcium-activated channel subfamily M regulatory beta subunit 2)
- KCNMB3 (potassium calcium-activated channel subfamily M regulatory beta subunit 3)
- KCNMB4 (potassium calcium-activated channel subfamily M regulatory beta subunit 4)
- MTOR (mechanistic target of rapamycin kinase)
- MYH14 (myosin heavy chain 14)
- NPR2 (natriuretic peptide receptor 2)
- SCN1A (sodium voltage-gated channel alpha subunit 1)
- SCN2A (sodium voltage-gated channel alpha subunit 2)
- SCN3A (sodium voltage-gated channel alpha subunit 3)
- SCN4B (sodium voltage-gated channel beta subunit 4)
- SCN9A (sodium voltage-gated channel alpha subunit 9)

Identifier: GO:0019226
Synonyms: conduction of nerve impulse; signal transmission along a neuron
Parent terms: is a nervous system process; part of cell communication
Child terms with annotated genes: neuronal action potential propagation (1); neuronal action potential (19)
